Organism: Homo sapiens
Source: Enrichr library PFOCR Pathways 2023
Set type: genes read from a pathway figure of a published paper
Resource: https://pfocr.wikipathways.org/

Genes (15):
- AXL (AXL receptor tyrosine kinase)
- CD44 (CD44 molecule (IN blood group))
- CD86 (CD86 molecule)
- CD96 (CD96 molecule)
- CDH2 (cadherin 2)
- EGFR (epidermal growth factor receptor)
- EPCAM (epithelial cell adhesion molecule)
- KRAS (KRas proto-oncogene, GTPase)
- MMP9 (matrix metallopeptidase 9)
- MYC (MYC proto-oncogene, bHLH transcription factor)
- PCNA (proliferating cell nuclear antigen)
- STAT3 (signal transducer and activator of transcription 3)
- TGFBR1 (transforming growth factor beta receptor 1)
- TGFBR2 (transforming growth factor beta receptor 2)
- THBS1 (thrombospondin 1)

Set: PMC7709261 F1
Study: PMC7709261
